Organism: Homo sapiens
Source: miEAA, NPInter mature

microRNAs (3):
hsa-miR-876-5p, hsa-miR-324-3p, hsa-miR-339-5p

microRNA set: RP11-264B17.2
